Organism: Mus musculus
Source: Gene Ontology annotations
Aspect: biological process
Evidence codes: IMP mutant phenotype

Genes annotated directly (1):
- Spata7 (spermatogenesis associated 7): involved in, IMP PMID:25398945; IMP PMID:29899041

GO term: protein localization to photoreceptor connecting cilium
A process in which a protein is transported to, or maintained in, a location within a photoreceptor connecting cilium.
Identifier: GO:1903621
Synonyms: protein localisation in photoreceptor connecting cilium; protein localisation to photoreceptor connecting cilium; protein localization in photoreceptor connecting cilium
Parent terms: is a protein localization to non-motile cilium; is a protein localization to ciliary transition zone
